# anaplastic thyroid carcinoma

Organism: Mus musculus
Source: Alliance of Genome Resources disease annotations
Evidence codes: IEA electronic annotation

A thyroid gland carcinoma that is composed of undifferentiated cells.

Associated genes (1):
- Cbx7 (chromobox 7): marker via orthology, IEA based on CBX7 (Hsa)

Identifier: DOID:0080522
Synonyms: anaplastic thyroid cancer; anaplastic thyroid cancers; anaplastic thyroid carcinomas; thyroid gland anaplastic carcinoma; thyroid gland undifferentiated (anaplastic) carcinoma
Parent terms: is a thyroid gland carcinoma
